Organism: Danio rerio
Source: FishEnrichr library GO Biological Process GeneRIF Predicted zscore
Set type: genes predicted for the term from their co-expression with genes already linked to it

Genes (105):
- cdk2 (cyclin dependent kinase 2)
- ncaph (non-SMC condensin I complex, subunit H)
- ruvbl2 (RuvB-like AAA ATPase 2)
- tbp (TATA box binding protein)
- mapk14a (mitogen-activated protein kinase 14a)
- vangl2 (VANGL planar cell polarity protein 2)
- gpc4 (glypican 4)
- tbxta (T-box transcription factor Ta)
- ryk (receptor like tyrosine kinase)
- gli2b (GLI family zinc finger 2b)
- snw1 (SNW domain containing 1)
- her2 (hairy-related 2)
- vox (ventral homeobox)
- etv5b (ETS variant transcription factor 5b)
- hspb1 (heat shock protein family B (small) member 1)
- apela (apelin receptor early endogenous ligand)
- her1 (hairy-related 1)
- dkc1 (dyskerin pseudouridine synthase 1)
- gdf9 (growth differentiation factor 9)
- ccnd1 (cyclin D1)
- smarca4a (SWI/SNF related BAF chromatin remodeling complex subunit ATPase 4a)
- sp5l (Sp5 transcription factor-like)
- elavl1a (ELAV like RNA binding protein 1a)
- sae1 (SUMO1 activating enzyme subunit 1)
- cdc25b (cell division cycle 25B)
- dpy30 (dpy-30 histone methyltransferase complex regulatory subunit)
- rarab (retinoic acid receptor, alpha b)
- ssrp1a (structure specific recognition protein 1a)
- cdkn1ca (cyclin dependent kinase inhibitor 1Ca)
- gdf3 (growth differentiation factor 3)
- nog1 (noggin 1)
- racgap1 (Rac GTPase activating protein 1)
- hes6 (hes family bHLH transcription factor 6)
- msgn1 (mesogenin 1)
- tbx16 (T-box transcription factor 16)
- pcna (proliferating cell nuclear antigen)
- vrtn (vertebrae development associated)
- ccne1 (cyclin E1)
- nolc1 (nucleolar and coiled-body phosphoprotein 1)
- ctbp1 (C-terminal binding protein 1)
- snu13b (SNU13 homolog, small nuclear ribonucleoprotein b (U4/U6.U5))
- uhrf1 (ubiquitin-like with PHD and ring finger domains 1)
- selenoh (selenoprotein H)
- chd7 (chromodomain helicase DNA binding protein 7)
- aurka (aurora kinase A)
- yap1 (Yes1 associated transcriptional regulator)
- rac1a (Rac family small GTPase 1a)
- pias4a (protein inhibitor of activated STAT, 4a)
- smad5 (SMAD family member 5)
- sall4 (spalt-like transcription factor 4)
- hdac1 (histone deacetylase 1)
- ezh2 (enhancer of zeste 2 polycomb repressive complex 2 subunit)
- eif4ebp3l (eukaryotic translation initiation factor 4E binding protein 3, like)
- unga (uracil DNA glycosylase a)
- pou5f3 (POU domain, class 5, transcription factor 3)
- fbl (fibrillarin rRNA 2'-O-methyltransferase)
- cenpw (centromere protein W)
- ttk (ttk protein kinase)
- prim1 (DNA primase subunit 1)
- nipblb (NIPBL cohesin loading factor b)
- cdx4 (caudal type homeobox 4)
- utp25 (UTP25 small subunit processor component)
- foxh1 (forkhead box H1)
- hcfc1a (host cell factor C1a)
- asb11 (ankyrin repeat and SOCS box containing 11)
- esco2 (establishment of sister chromatid cohesion N-acetyltransferase 2)
- dhfr (dihydrofolate reductase)
- leo1 (LEO1 component of Paf1/RNA polymerase II complex)
- foxi1 (forkhead box i1)
- sox11b (SRY-box transcription factor 11b)
- ctnnb2 (catenin, beta 2)
- cdt1 (chromatin licensing and DNA replication factor 1)
- slc43a1a (solute carrier family 43 member 1a)
- dtl (denticleless E3 ubiquitin protein ligase adapter)
- ddx27 (DEAD-box helicase 27)
- her8a (hairy-related 8a)
- ddx39ab (DExD-box helicase 39Ab)
- crabp2b (cellular retinoic acid binding protein 2, b)
- metap2b (methionyl aminopeptidase 2b)
- gar1 (GAR1 ribonucleoprotein)
- dld (deltaD)
- ctcf (CCCTC-binding factor (zinc finger protein))
- ror2 (receptor tyrosine kinase-like orphan receptor 2)
- tp53 (tumor protein p53)
- bmp2b (bone morphogenetic protein 2b)
- dvl2 (dishevelled segment polarity protein 2)
- cyp26a1 (cytochrome P450 family 26 subfamily A member 1)
- ajuba (ajuba LIM protein)
- plrg1 (pleiotropic regulator 1)
- cnot8 (CCR4-NOT transcription complex, subunit 8)
- snai1a (snail family zinc finger 1a)
- etv4 (ETS variant transcription factor 4)
- id1 (inhibitor of DNA binding 1, HLH protein)
- aurkb (aurora kinase B)
- ruvbl1 (RuvB-like AAA ATPase 1)
- nucleolin (nucleolin multifunctional protein)
- smo (smoothened, frizzled class receptor)
- epha4a (eph receptor A4a)
- sox19a (SRY-box transcription factor 19a)
- sox3 (SRY-box transcription factor 3)
- serpinh1b (serpin peptidase inhibitor, clade H (heat shock protein 47), member 1b)
- rap1aa (RAP1A, member of RAS oncogene family a)
- psenen (presenilin enhancer, gamma-secretase subunit)
- gna13a (G protein subunit alpha 13a)
- nop10 (NOP10 ribonucleoprotein homolog (yeast))

Gene list: regulation of Notch signaling pathway involved in somitogenesis (GO:1902366)
